neurodegeneration with brain iron accumulation
Homo sapiens, Alliance of Genome Resources disease annotations

A neurodegenerative disease characterized by progressive iron accumulation in the basal ganglia and other regions of the brain, resulting in extrapyramidal movements, such as parkinsonism and dystonia.

Identifier: DOID:0110734
Synonyms: NBIA; neurodegeneration with brain iron accumulation (NBIA)
Parent terms: is a neurodegenerative disease; is a iron metabolism disease; is a neuroaxonal dystrophy
Child terms with annotated genes: neurodegeneration with brain iron accumulation 2A (1); neurodegeneration with brain iron accumulation 2B (1); neurodegeneration with brain iron accumulation 3 (1); neurodegeneration with brain iron accumulation 4 (1); neurodegeneration with brain iron accumulation 5 (3); neurodegeneration with brain iron accumulation 6 (2); pantothenate kinase-associated neurodegeneration (7)
Evidence codes: IAGP association of genotype and phenotype; IEA electronic annotation

Associated genes (5):
- CRAT (carnitine O-acetyltransferase): implicated, IAGP
- FTH1 (ferritin heavy chain 1): implicated, IAGP
- NDUFAB1 (NADH:ubiquinone oxidoreductase subunit AB1): implicated via orthology, IEA based on ND-ACP (Dme)
- PPCDC (phosphopantothenoylcysteine decarboxylase): implicated via orthology, IEA based on Ppcdc (Dme)
- REPS1 (RALBP1 associated Eps domain containing 1): implicated, IAGP

Further genes annotated to more specific terms (15):
- PANK4 (pantothenate kinase 4 (inactive))
- SNCG (synuclein gamma)
- WIPI1 (WD repeat domain, phosphoinositide interacting 1)
- C19orf12 (chromosome 19 open reading frame 12)
- DCAKD (dephospho-CoA kinase domain containing)
- FTL (ferritin light chain)
- COASY (Coenzyme A synthase)
- SNCA (synuclein alpha)
- WDR45 (WD repeat domain 45)
- PANK2 (pantothenate kinase 2)
- WIPI2 (WD repeat domain, phosphoinositide interacting 2)
- PLA2G6 (phospholipase A2 group VI)
- PANK1 (pantothenate kinase 1)
- PANK3 (pantothenate kinase 3)
- SNCB (synuclein beta)
